# TG(22:2(13Z,16Z)/22:2(13Z,16Z)/22:6(4Z,7Z,10Z,13Z,16Z,19Z))

Organism: Homo sapiens
Source: Harmonizome dataset HMDB Metabolites of Enzymes
Set type: metabolite
Association: protein-metabolite associations by manual literature curation
Measurement: association by literature curation

Genes (34):
APOB, APOA1, PNLIPRP1, CPT1B, CPT2, MOGAT3, APOE, LIPC, PNLIPRP2, MGLL, APOC3, PNPLA4, LIPF, CEL, PNPLA3, DGAT1, SLC27A1, CPT1A, LIPE, CD36, LIPG, PLB1, LPL, APOA4, PNLIP,
CETP, MOGAT1, DGAT2, P4HB, MOGAT2, LIPA, CES1, MTTP, APOA5

Link: http://www.hmdb.ca/metabolites/HMDB54549
